# Abnormal dermatoglyphic pattern

Organism: Homo sapiens
Source: DisGeNET, all sources
Class: Congenital Abnormality

Score 0.1 to 0.3 (43):
- SLURP1 (secreted LY6/PLAUR domain containing 1)
- APC (APC regulator of Wnt signaling pathway)
- BRAF (B-Raf proto-oncogene, serine/threonine kinase)
- DHCR7 (7-dehydrocholesterol reductase)
- DHODH (dihydroorotate dehydrogenase (quinone))
- ELN (elastin)
- EYA1 (EYA transcriptional coactivator and phosphatase 1)
- GTF2I (general transcription factor IIi)
- HOXA13 (homeobox A13)
- HRAS (HRas proto-oncogene, GTPase)
- KRAS (KRas proto-oncogene, GTPase)
- LIMK1 (LIM domain kinase 1)
- LRP4 (LDL receptor related protein 4)
- NRAS (NRAS proto-oncogene, GTPase)
- PAX1 (paired box 1)
- PTPN11 (protein tyrosine phosphatase non-receptor type 11)
- RAF1 (Raf-1 proto-oncogene, serine/threonine kinase)
- RAP1A (RAP1A, member of RAS oncogene family)
- RAP1B (RAP1B, member of RAS oncogene family)
- RASA2 (RAS p21 protein activator 2)
- RB1 (RB transcriptional corepressor 1)
- RFC2 (replication factor C subunit 2)
- RIT1 (Ras like without CAAX 1)
- RRAS (RAS related)
- SOS1 (SOS Ras/Rac guanine nucleotide exchange factor 1)
- SOS2 (SOS Ras/Rho guanine nucleotide exchange factor 2)
- KDM6A (lysine demethylase 6A)
- CLIP2 (CAP-Gly domain containing linker protein 2)
- KMT2D (lysine methyltransferase 2D)
- LZTR1 (leucine zipper like post translational regulator 1)
- BAZ1B (bromodomain adjacent to zinc finger domain 1B)
- PIGL (phosphatidylinositol glycan anchor biosynthesis class L)
- GTF2IRD1 (GTF2I repeat domain containing 1)
- MRAS (muscle RAS oncogene homolog)
- RAB3GAP1 (RAB3 GTPase activating protein catalytic subunit 1)
- KAT6B (lysine acetyltransferase 6B)
- RAB3GAP2 (RAB3 GTPase activating non-catalytic protein subunit 2)
- TBL2 (transducin beta like 2)
- GPKOW (G-patch domain and KOW motifs)
- SLC25A24 (solute carrier family 25 member 24)
- SMARCAD1 (SNF2 related chromatin remodeling ATPase with DExD box 1)
- SALL4 (spalt like transcription factor 4)
- A2ML1 (alpha-2-macroglobulin like 1)

Score below 0.1, mostly text-mined (1):
DCR

UMLS: C0432333
